Disease: hypertrophic cardiomyopathy 14
Species: Saccharomyces cerevisiae S288C
Database: Alliance of Genome Resources disease annotations
Description: A familial hypertrophic cardiomyopathy that has material basis in mutation in the MYH6 gene.
Identifier: DOID:0110320
Synonyms: cardiomyopathy familial hypertrophic 14; CMH14
Parent terms: is a familial hypertrophic cardiomyopathy
Evidence codes: IEA electronic annotation

Associated genes (1):
- MYO1 (myosin 1): implicated via orthology, IEA based on MYH6 (Hsa), Myh6 (Mmu), Myh6 (Rno)
